Organism: Homo sapiens
Source: Enrichr library PFOCR Pathways 2023
Set type: genes read from a pathway figure of a published paper
Resource: https://pfocr.wikipathways.org/

Genes (9):
- DUSP6 (dual specificity phosphatase 6)
- EGFR (epidermal growth factor receptor)
- EPHB3 (EPH receptor B3)
- ERBB3 (erb-b2 receptor tyrosine kinase 3)
- FRS2 (fibroblast growth factor receptor substrate 2)
- MET (MET proto-oncogene, receptor tyrosine kinase)
- MTOR (mechanistic target of rapamycin kinase)
- NRAS (NRAS proto-oncogene, GTPase)
- PTEN (phosphatase and tensin homolog)

Set: PMC7876795 F3
Study: PMC7876795
